Organism: Homo sapiens
Source: Harmonizome dataset PFOCR Pathway Figure Associations 2023
Set type: pathway

Genes (31):
EDNRA, PLCB1, E2F1, RFC1, DCTN1, TP53, XPO1, NFKBIE, E2F3, EGR2, TP73, RELA, PTEN, STAT3, ID3, TERT, ARNT, SRF, FOS, CBL, DPT, PVR, XPA, ERCC2, FHIT,
E2F2, PGR, ZNF148, MYC, RB1, PRKCI

Set: PMC1617297__F2
Cell-signaling networks induced by Pichinde virus infection as analyzed using the Ingenuity pathway analysis knowledge base (Pathway Figure Optical Character Recognition, )
Study: PMC1617297
Link: https://pfocr.wikipathways.org/figures/PMC1617297__F2.html
